medetomidine
Rattus norvegicus, DrugCentral

Targets (6):
- Adra1a (adrenoceptor alpha 1A): pKi 5.96; gpcr
- Adra1b (adrenoceptor alpha 1B): pKi 5.96; gpcr
- Adra1d (adrenoceptor alpha 1D): pKi 5.96; gpcr
- Adra2a (adrenoceptor alpha 2A): pKi 7.72; gpcr
- Adra2b (adrenoceptor alpha 2B): pKi 7.72; gpcr
- Adra2c (adrenoceptor alpha 2C): pKi 7.72; gpcr
